Transcription factor: TBX20 (T-box transcription factor 20)
Species: Homo sapiens
Database: ChEA3 tissue library, urinary
Content: genes co-expressed with the factor in samples of this tissue

Co-expressed genes (300):
CTD-2547E10.3, KCNN2, RAB23, PGM5, ZNF208, CTD-2336O2.2, SVIL, LPAR3, ARHGAP10, UBFD1P1, DPY19L1P2, NFYAP1, ADGRB3, RP11-408E5.6, SLAMF7, FAM185BP, RP11-206L10.8, AL591704.9, ACVR2A, AC004076.9, OR4K4P, CTD-2547E10.6, HIPK3, SLC25A1P2, JPH2,
RP5-901A4.5, ESYT2, PSD, USP17L15, ANKS1B, DYNC1I1, FAM114A2, SFMBT2, P2RX1, OR4X1, DES, HAND2, MROH4P, FGGY, ADGRD1, CCDC126, CCDC60, OR4K6P, CEP70, METTL24, HMGN1P34, HAUS4P1, RP11-98J23.2, ARHGEF25, UIMC1,
FAM13B, CDYL, MINDY3, SCMH1, TPST1, PRELID2, CCND3P2, RP11-12D5.4, RP11-497H16.7, SMTN, BSNDP4, XXBAC-B33L19.10, MYOCD, ADAMTS17, PLIN4, CFD, DYM, AP000457.2, PDZRN4, PI16, OMA1, SGCA, ITGA7, CHMP1B2P, RP11-1415C14.3,
KRT17P2, FBXL22, TPTE2P5, CNN1, H4C5, RP5-1004I9.2, POPDC2, FHL1, IGLVIV-64, PRIM2, TTBK2, ENPP7P4, SWT1, CACNA1C, PLEKHM3, CCDC7, HMCN2, FBXW7, RP4-668E10.2, YY1AP1, RP11-485B17.12, H2AC6, UBXN7, H2BC4, BNC2,
KRTAP12-4, RP11-415I12.2, OR1A1, H2AC20, ZFPM2, PRDM6, ARHGAP12, RP1-118J21.24, CYP4F44P, RYR2, REXO1L3P, NXPE2P1, CCDC91, TTLL5, ANO5, APOOP3, RP11-21I4.2, EEF1AKMT1, PPP1R1AP2, NRG2, APLF, RHBDD1, GLP2R, LMOD1, H1-2,
ELF2, RP11-578F21.4, MYL9, PODN, RP11-91K8.4, LLPHP1, NXPH3, ZNF236, DMD, ZNF609, OR10U1P, ZNF79, RP1-274L7.3, EXOSC1, SORBS1, DIRC3, METTL25, RCC2P5, MYH11, KLHDC1, STK39, ASB2, GIMD1, OR7E97P, SAPCD2P2,
RELL1, SCARA5, TDRD3, FAM120B, HPSE2, RP11-1305N21.3, SYNM, OR4A15, SCLT1, ST6GALNAC5, AL356053.1, RP11-160H12.3, OR1P1, RP1-140K8.3, AC013461.1, CTB-159G17.4, MOB1AP2, SLC43A1, H4C3, CSPG4, ZCCHC7, PLA2G10, TBCEL, KRT8P47, IGHV3-30-2,
LYPLA2P3, KLHL8, OR5M2P, MRGPRF, RP11-498M14.2, RP13-52K8.1, CARF, CADM3, TBC1D21, RP11-632K20.2, PDLIM3, RAB37, SPATA31A5, RP11-231I13.2, RP11-248C1.3, ANKAR, OR5BL1P, SYNPO2, OR4N5, EXOC6B, RAB44, RP11-98L5.5, CTC-490E21.12, OR8I1P, HS3ST2,
SLC39A12, FCHO2, RP11-313P13.4, CDR1, IL21, DEFB131A, AKR1E2, DRC11L, RP11-613H2.1, CYP4F24P, TANGO6, ABHD17AP8, OR11H5P, DISC1, RESP18, UBE2Q2P11, RBMY2BP, SERPINA15P, FOXF1, AP005242.1, IGLVI-63, AF001550.9, GOLGA2P2Y, RP13-228J13.10, CAMK2G,
ACTA2, QRICH1, BBS9, MTND6P10, FANCL, HMGN2P19, ZNF527, APOBEC3AP1, KDM8, OR5BT1P, RBMY2CP, RBMY2DP, RP11-241I20.4, RP5-944M2.4, KRT18P60, RP4-809F18.1, FBXL13, AC005086.3, CACNB2, FOXD3, CSPG4P11, RP11-74M13.6, RBMY2AP, CEACAM20, RP11-231C14.6,
RP11-179A10.3, CDX1, AARD, AL135791.1, UBE2Q2P6, H4C4, ZCCHC24, PRAMEF35P, FAM74A3, NXPE1, CILP, RBMY2NP, CPLX3, FAM185A, SEMG1, FBXW4, DUX4L45, AMOTL1, GARNL3, PRAC2, UBQLN1P1, RP11-433C9.3, CCDC134, RSRC1, ANKRD20A18P,
PPP1R2P4, RP1-300I2.3, FILIP1, RP11-403I13.4, RP11-583F24.4, OR10J9P, OR8B1P, ZNF485, CH17-333M13.1, OR5M10, CIMIP4, PMS2P3, LMAN1L, RP11-64D22.1, SSPN, PRR23B, TASP1, IGSF9B, RTP1, AOC3, COL19A1, TMCC1, GUSBP9, SMARCE1P7, LILRB5
